hsa-miR-515-3p
Homo sapiens, Harmonizome dataset TargetScan Predicted Nonconserved microRNA Targets

Link: http://www.targetscan.org/cgi-bin/targetscan/vert_70/targetscan.cgi?mirg=hsa-miR-515-3p
Set type: microRNA
Association: target gene-microRNA associations predicted using nonconserved miRNA seed sequences
Measurement: association by computational motif search

Genes (266):
PLBD1, ATP6V1E1, SRP9, TBC1D3H, TBC1D3, SCARF1, USP12, PFN4, SPOCK2, GAPT, IFNA2, LACC1, C12orf75, TMEM218, PRAMEF17, PKD1L1, SAMD5, PRAMEF16, GPR39, CLOCK, C5AR2, FRMD4B, CHRM2, PANK3, PI4KB,
ARIH1, USH2A, KL, SFT2D2, BORA, CXADR, CXCR1, MYO6, TBC1D8B, WBP2NL, UBR5, ZNF2, ZNF678, TMPRSS13, FAM13A, ZNF513, CXCL12, EGR4, ST6GAL2, RAB27B, BPGM, SLC28A1, EPHA1, KIAA1549L, IFNA17,
IFNA21, DMP1, ZNF202, ACSM2A, FMNL3, RND1, TRIM22, BEND4, MTCP1, SFR1, ANKRD20A3P, SP7, GFOD1, SHISA2, SPATA31D3, COLGALT1, SPATA31D4, C16orf82, RNF149, IFNA16, KCNJ13, TNFSF12, IFNA4, LPCAT2, NCAM1,
GABBR2, ANKRD28, LMBRD2, FNTB, IFNA10, URI1, GSTM2, SC5D, AADAC, DENND1B, TADA1, CCL22, LINC02915, BNIP5, RNF11, TMX3, ABCD3, CHURC1-FNTB, CMTR2, CFAP263, AKAP6, VCP, SRXN1, ZFP3, SYNE1,
MORN4, DPH3, CSRNP3, ITPRID2, ADCY6, COPS6, CRYZL1, MKNK2, TMEM220, JAK1, TIMP2, CAPN7, MAGEE1, PLA2G12A, TTR, TIGD2, APMAP, PHC1, ARK2C, SUZ12, FER1L6, OR7D2, TRPM8, KLK10, TRIM24,
MED31, CAPN1, HHIP, LAMTOR5, BPNT2, INHBE, UNKL, IL17RD, VEPH1, DNALI1, TRIM55, DSC2, MAST4, C17orf100, TOR1AIP2, PCDHAC1, DCAF12, MRNIP, PIEZO2, ALDH3A2, SLITRK6, ADAMTSL5, PRKAG3, XIRP2, GJA4,
BCL11B, SMIM17, SLC46A3, NKIRAS1, C8orf48, LRCH1, DAPK2, NUFIP2, TBC1D10C, ADD1, SANBR, LMBR1, SETD3, NSUN4, ARMC8, ATP1A2, NT5C1B, SYNM, AP5M1, ADAM22, CXCL16, ZCCHC4, CLEC12B, WSCD2, ZNF684,
VDAC1, PDE1B, TMEM138, SPATA6, UBA7, ARL1, PHACTR1, EYS, PNPLA4, RGS7BP, TSPAN2, THBS1, TRIM32, PDCD6IP, MRS2, SMARCA2, DSG4, RASSF2, TTLL1, PDE5A, TMT1B, C3orf52, PKIB, TAC4, NAA40,
PHF24, IL21R, DES, HDAC9, GRIA3, PSIP1, GIMAP6, MPV17, PPP1R7, MMP2, ZNRF1, WDR64, HTR5A, ANAPC16, TSPAN1, FOXD1, KLF13, PABIR2, AKAP13, MINDY3, MRPL43, POF1B, ACBD3, DYRK1A, ACAD9,
PCDH18, LHX6, LTV1, S1PR2, ABCA6, HAUS4, C2orf42, B3GNT5, CCDC9B, RHD, MPC2, PTPRG, UNK, SDR39U1, GSTK1, ROCK2, CEP170B, SUCLG2, KRTAP20-3, SPRYD7, LCE3E, NAT9, SLC48A1, ZNF90, EXO1,
PTGDR2, PPFIA1, STRIP2, HLX, IFRD2, PARM1, UMODL1, STON1, RPF1, PTPRB, GALNT17, TGM5, RNF220, GABPB1, PRR15L, GCLC
